Organism: Schizosaccharomyces pombe
Source: Gene Ontology annotations
Aspect: molecular function
Evidence codes: IBA biological aspect of ancestor; IEA electronic annotation; ISS sequence or structural similarity

Genes annotated directly (2):
- met10: contributes to, IBA | enables, IEA
- sir1: contributes to, IBA | enables, IEA; ISS

GO term: sulfite reductase (NADPH) activity
Catalysis of the reaction: hydrogen sulfide + 3 NADP+ + 3 H2O = sulfite + 3 NADPH + 3 H+.
Identifier: GO:0004783
Synonyms: sulphite reductase (NADPH) activity
Parent terms: is a oxidoreductase activity, acting on a sulfur group of donors, NAD(P) as acceptor
